AKR1A1 (Homo sapiens): relations recorded in curated interaction databases

AKR1A1 interacts with ABCC6 (BioGRID) [PMID 29704455]; ACO2 (BioGRID) [PMID 35831314]; AKR1B1 (BioGRID) [PMID 33961781]; ANLN (BioGRID) [PMID 31586073]; ARFIP1 (BioGRID) [PMID 26344197]; BAP1 (BioGRID) [PMID 35446349]; C11orf54 (BioGRID) [PMID 26344197]; CAV1 (IntAct/BioGRID) [PMID 31980649]; CFL1 (BioGRID) [PMID 26344197]; CIT (BioGRID) [PMID 31586073]; DAZAP1 (BioGRID) [PMID 26344197]; DYRK1A (BioGRID) [PMID 31024071]; ECHS1 (BioGRID) [PMID 26344197]; EXOSC4 (BIND/IntAct/BioGRID/HPRD) [PMID 15231747]; GAPDH (BioGRID) [PMID 26344197]; GNPDA2 (BioGRID) [PMID 26344197]; GPI (BioGRID) [PMID 26344197]; GRHPR (BioGRID) [PMID 26344197]; HSPA8 (BioGRID) [PMID 32687490]; HTR6 (IntAct/BioGRID) [PMID 28298427]; HTT (IntAct) [PMID 32814053]; IGHG2 (IntAct) [PMID 28514442]; MAP4K5 (BioGRID) [PMID 33961781]; MAPT (IntAct) [PMID 35063084]; MEMO1 (BioGRID) [PMID 26344197].
AKR1A1 interacts with NANS (BioGRID) [PMID 26344197]; NME2 (BioGRID) [PMID 26344197]; NUP43 (BioGRID) [PMID 32344865]; PBK (BioGRID) [PMID 33961781]; PCBP1 (BioGRID) [PMID 26344197]; PDCD6 (BioGRID) [PMID 26344197]; PGK1 (BioGRID) [PMID 26344197]; PGK2 (BioGRID) [PMID 26344197]; PKM (BioGRID) [PMID 26344197]; POTEF (BioGRID) [PMID 33961781]; PPP2R5B (BioGRID) [PMID 26186194, 28514442]; PRKAA1 (BioGRID) [PMID 35271311]; PRKN (BioGRID) [PMID 35256949]; PTGR1 (BioGRID) [PMID 26344197]; SAR1B (BioGRID) [PMID 35271311]; SH3BGRL (IntAct/BioGRID) [PMID 31980649]; SLC16A4 (BioGRID) [PMID 33961781]; SLC25A32 (BioGRID) [PMID 33961781]; SNX12 (BioGRID) [PMID 26344197]; SNX3 (BioGRID) [PMID 26344197, 35831314]; SOD1 (BioGRID) [PMID 26344197]; SOX2 (BioGRID) [PMID 34732716]; TALDO1 (BioGRID) [PMID 26344197]; TENT5C (BioGRID) [PMID 32963011]; TERF1 (IntAct/BioGRID) [PMID 21044950].
AKR1A1 interacts with TERF2IP (IntAct/BioGRID) [PMID 21044950]; TKT (BioGRID) [PMID 26344197]; TRIM67 (BioGRID) [PMID 36215168]; TRIP12 (BioGRID) [PMID 33961781]; WFS1 (IntAct) [PMID 32814053]; ZDHHC5 (IntAct) [PMID 31402609]; ZRANB1 (BioGRID) [PMID 35944360].